Lymphocyte, Skin
Homo sapiens, CellMarker 2.0

Cell Ontology: CL:0000542
Papers: Lineage Identity and Location within the Dermis Determine the Function of Papillary and Reticular Fibroblasts in Human Skin. The Journal of investigative dermatology 2019 (PMID 30179601) | Single-cell transcriptome analysis reveals the dynamics of human immune cells during early fetal skin development. Cell reports 2021 (PMID 34380039) | Allosteric inhibition of SHP2 uncovers aberrant TLR7 trafficking in aggravating psoriasis. EMBO molecular medicine 2021 (PMID 34936223)
Tissue: Skin
Condition: normal

Marker genes (3):
- CD3D (CD3 delta subunit of T-cell receptor complex): experiment (PMID 34936223)
- CD7 (CD7 molecule): experiment (PMID 34380039)
- PECAM1 (platelet and endothelial cell adhesion molecule 1): reported as CD31; experiment (PMID 30179601)
